Organism: Canis lupus familiaris
Source: Gene Ontology annotations
Aspect: biological process
Evidence codes: IBA biological aspect of ancestor; IEA electronic annotation; ISS sequence or structural similarity

Genes annotated directly (5):
- SINHCAF (SIN3-HDAC complex associated factor): involved in, IBA; IEA
- A0A8I3N5Y5: involved in, IBA; IEA
- STK26 (serine/threonine kinase 26): involved in, IBA; IEA
- DSG3 (desmoglein 3): involved in, IEA; ISS
- PTEN (phosphatase and tensin homolog): involved in, ISS; IEA

Genes annotated directly: involved in, IEA (54):
CDH1, RNF20, SFRP2, NOG, SERPINE1, TGFBR3, JAG1, PIP5KL1, ZMYND8, CLDN3, A0A8I3MEN3, GTPBP4, SCAI, PTPRJ, LIMA1, MIA3, RECK, MMRN2, DLC1, CLDN5, DNAI3, ITGB1BP1, STK24, TP53INP1, CDH11,
EPHA1, SFRP1, ENG, PTPRU, BMP10, SLURP1, CLDN19, EMILIN2, DACH1, ADARB1, PODN, RHOB, CITED2, GSK3B, FOXO3, NAV3, NGFR, MAPK15, DUSP3, A0A8I3N8N7, TBX5, CLIC4, MIF, ADORA3, ADAM15,
CHRD, MITF, DAG1, EPHA4

Genes annotated directly: involved in, IBA (8):
A0A8I3P5Y4, ARHGAP4, RAP2A, RAP2B, RAP2C, SRGAP1, SRGAP2, SRGAP3

Further genes annotated to more specific terms (61):
ADGRB1 ADTRP AIF1 ANGPT2 ANGPT4 APOE APOH ARHGDIB ATP2B4 BCR BMPR1A C5 C5AR2 CALR CCL21 CCL28 CD69 CORO1C CXCL12 CXCL13 DAB2IP DLL4 DNAJA4 DUSP1 DUSP10
EMILIN1 GCSAM GDF15 GDF2 GJA1 HMGB1 HOXA7 IGFBP3 IL27RA KLRK1 KRIT1 LRCH1 MACIR MEOX2 MMRN1 MYOCD NBL1 NEXMIF NOTCH1 PADI2 PATZ1 PDCD10 PHLDB2 PTPN23 PTPRG
RGCC SP100 SPRED1 STC1 TBXA2R TGFB1 THBS1 TIMP1 TNF TNFAIP6 VASH1

GO term: negative regulation of cell migration
Any process that stops, prevents, or reduces the frequency, rate or extent of cell migration.
Identifier: GO:0030336
Synonyms: down regulation of cell migration; down-regulation of cell migration; downregulation of cell migration
Parent terms: is a regulation of cell migration; is a negative regulation of cell motility
Regulates: negatively regulates cell migration
Child terms with annotated genes: negative regulation of leukocyte migration (21); negative regulation of endothelial cell migration (30); negative regulation of epithelial cell migration (5); negative regulation of fibroblast migration (1); negative regulation of smooth muscle cell migration (5); negative regulation of trophoblast cell migration (4); negative regulation of wound healing, spreading of epidermal cells (2); negative regulation of cell chemotaxis to fibroblast growth factor (1); negative regulation of neuron migration (1)
